Organism: Homo sapiens
Source: GenCC gene-disease validity submissions

Genes (1):
- PPP2CA (protein phosphatase 2 catalytic subunit alpha): moderate (autosomal dominant, Ambry Genetics); strong (autosomal dominant, Labcorp Genetics (formerly Invitae)) PMID:28333917 PMID:29051493; strong (autosomal dominant, G2P) PMID:30595372; strong (autosomal dominant, PanelApp Australia) PMID:30595372; 1 more

Disease: Houge-Janssens syndrome 3
Identifier: MONDO:0032697
